peripheral nervous system neoplasm
Homo sapiens, Harmonizome dataset DISEASES Text-mining Gene-Disease Association Evidence Scores

A nervous system cancer that is located_in the peripheral nervous system. (Human Disease Ontology, DOID_1192)

Set type: disease
Association: gene-disease associations from automated text-mining of biomedical literature
Measurement: association by text-mining

Genes (1307):
MYCN, EWSR1, NF1, NUMBL, ENO2, FLI1, NGF, CD99, TH, CASP3, TP53, ALK, SYP, CD34, AKT1, CD177, VIP, KNG1, NCAM1, B3GAT1, CASP8, NFIC, NFIX, BAX, NF2,
DDX1, NGFR, NTS, ADCY2, BDNF, CLDN1, MDM2, CLDN7, PHOX2B, DBH, IGF1R, CHGA, MYC, SST, NTRK1, GNA15, GNS, EPHB6, CHAT, SLC6A2, GNA11, PSENEN, ASCL1, PRNP, BIRC5,
MTOR, OPRM1, NPY, CASZ1, JUN, C1QBP, IGF1, HRAS, GAP43, MAP2, RET, IL2, SCN2A, CCND1, CREB1, ACHE, CD44, CDKN2A, FTL, FTH1, TNFSF10, PRAF2, BACC1, CASP9, RASSF1,
PARP1, IGF2, ID2, HTR3A, GFAP, SLC2A1, ST8SIA4, BCL2L1, POMC, NTRK2, ANXA5, FOS, HDAC9, CAMTA1, CDKN1A, MDK, FGF19, TRIM16, SRC, PDYN, SMUG1, CCNB3, ABCB1, CHRNA4, ETV4,
MAPT, ODC1, CALM3, CALM2, EFNB3, CALM1, REST, RNF26, CAST, MYOG, FN1, MAPK8, PSEN1, SOD2, PTEN, ELAVL4, DLK1, TOP1, UBE4B, NME1, DDC, DYRK1A, ATF1, FOXR1, GLI1,
PENK, LMO3, GAPDH, HSPA4, NES, P2RY2, VEGFA, ABCC3, L1CAM, DRGX, CNTN5, ETV1, B4GALNT1, WT1, POU4F2, FUS, HLA-B, MAP4, ZMYND10, DCX, BCL2, OPRL1, FAAH, DFFA, PAX3,
KIF1B, ADCY4, ST8SIA1, DNTT, SSTR2, FGF2, CEND1, GDNF, TAC1, PROM1, FAM163A, ST8SIA6, LMO1, STAT3, SKP1, CDK1, ADCY7, BACE1, C2CD2L, DIABLO, FANCL, GRPR, JAG2, HPRT1, MCRIP2,
CSF2, PDGFRA, KDM1A, HIF1A, MYBL2, NOTCH1, MMP2, CDK11A, DES, GSK3B, EGFR, BMI1, CD9, PNOC, CACYBP, MLANA, AURKA, ADAM10, CHPF, NPR1, GUCY2C, NHLH2, PTER, CD81, APP,
LPAR1, ADCY1, BCL9L, KIF1A, ADCY3, MARCKS, DUSP26, GRP, DDIT3, MB, ENO1, NRCAM, BECN1, STMN2, NEFH, MMP9, COPRS, HMOX1, BNIP2, KRAS, CNTF, ADCY10, BCL2L11, STON2, HSP90AA1,
SMARCB1, PAX7, NBAS, SYN1, RABAC1, DHRS3, SHC1, DUX4L8, MAP1B, CAT, HOXD4, TP73, CASP2, TAF15, EGR1, THY1, BARD1, MYCL, STX18, NTF3, ADCY9, HOXC9, JUND, IGHV3-30, CDK5,
XIAP, ADCY6, CDC42, EFNB2, PTPRC, ADCY5, ABCC1, PEX14, DNAH8, ADCYAP1, STEAP1, ST8SIA2, STAG2, DUX4L6, PTPN11, MAOA, AVP, MYOD1, NRAS, PHOX2A, RAB15, LZIC, H3-7, EXTL1, CHGB,
H3-3B, H3-3A, SKP2, ARID3B, CDK4, TLE1, TAP1, MXI1, NGB, IGLC7, PDGFRB, NBL1, GLB1, RRP1, TNF, CENATAC, RETREG3, ZCCHC8, VMA22, ABTB3, ZW10, ZHX2, POLE2, HOXD8, ADCY8,
TYRO3, MTHFS, NTF4, PREP, EVI5, RB1, PTPA, CASP10, CDKN2B, BCOR, CDK2, DPYSL3, PCNA, MAOB, RARS1, CXCL12, SLC35E2A, KLHL29, CACNA1I, NME2, KLF14, WDR35, C2CD2, TAF13, ASB5,
ASB11, GPRIN1, SSR2, SS18, MME, CLMN, JPT2, HOXD1, ADRA2B, MAGEA3, PRMT8, TUBA1A, ERBB2, MEIS1, MIR17, CDKN1B, CCNB1, PTPRD, PHLDB1, INSRR, RASSF2, UQCRQ, FBXO6, CYP26A1, DYNC1LI1,
NEUROD6, MAPK3, GPX1, MAP2K1, MAX, RBFOX3, LIN28B, FLII, RARB, EMP3, NPS, RHD, FASLG, RAC3, ANPEP, WSB1, KDR, INSR, ADM, RAC1, PIK3CD, UGCG, DVL1, ATRX, ETS1,
NFKBIA, UGT8, FLT1, HOXC6, HSPA8, SIRT1, TGFB1, ENTPD2, CRABP2, EML4, TSN, ARID3C, NDUFB11, SERPINE2, OAZ2, TRAPPC3, RASSF5, LRRN1, CD4, ZNF423, HMGA1, MFRP, NEU4, CDK6, SP1,
NEU3, POU4F1, GPX5, B2M, CD68, GPX4, AHCY, SLC44A1, TAF12, GAL, MADD, CNR1, NAGK, CHAF1A, S100A6, SUCLG2, TIMP2, MAG, AIFM1, BCHE, NNAT, PHF1, KIDINS220, RNF207, DKK3,
DDX47, BRAF, ANKFY1, PKM, WEE1, GRB2, CALCA, NEFM, PCYT1B, NFATC2, CALB2, PSMC6, TNFSF9, PTGS2, GTF2F2, ZNF43, POLR2D, ASZ1, RBSN, SCG2, PLA2G1B, GJD3, CARD17P, PIDD1, MBP,
HDAC2, NRSN2, COLQ, PPP3R1, SDHB, ADAP2, PNPLA6, AFP, COQ5, RIC8B, ACTR10, BIN1, ELAVL2, TEFM, IFNA1, RPS6KB1, NME1-NME2, OXCT1, CRH, HLA-A, NPM1, LRP10, LIMK2, SSR1, TACC3,
UBE2K, SMPD2, NRGN, PFDN1, ZNF174, NAV2, CSF3, CNPY2, TMSB15A, PXN, RAB13, RTN3, ZBTB14, UBE4A, SNX12, CHEK1, CD226, PCDH11X, SHF, WNT5A, TXN, PKLR, PCDHB1, TCF4, HPCAL4,
MXD1, NCOA7, PTN, SPTAN1, SDHAF1, DTL, HSD17B12, MET, SHC3, ALPG, ALPP, PDGFB, ALPL, DAPK1, MAP3K5, DHH, MIR184, STMN1, DECR1, MIB1, HDAC8, ERBB3, NRG1, PVR, DKK2,
BBC3, CPEB2, ACSS3, RTN4R, TMPRSS5, TOP2B, NRF1, MAPK14, ASIC2, SCTR, ERBB4, HDAC1, INS, RGS19, PTCH1, GSTA3, TYR, HK2, ALDH1L2, CNN1, HAND2, GSTA2, MITF, NEDD1, ZWILCH,
GSTA4, METAP2, SMCO4, HBA1, HPCAL1, HBA2, AMD1, ESR1, HNRNPK, LPAR3, GSTA1, GPC3, ALB, PLK1, AZIN1, CAMK2G, HLA-C, HACE1, DDX4, HINFP, CASP6, TRPC7, DCC, CDK9, NECTIN1,
SOX10, NR4A3, IGKV1-17, UTP6, CAV1, DUSP12, KLF10, KIT, TF, RASSF10, DNMT3B, UBAP2L, IFNB1, TMEM25, GSKIP, CEP63, AURKB, BMP2, NR0B1, UQCR10, APLP2, SLC25A51, CLDN24, NDRG1, CDH2,
CSN1S1, TPM4, HSF1, MCM7, P2RY6, MYB, FRYL, ISL1, TACR1, ITGA2, ARCN1, CHRM3, TTL, POU2F2, GRK3, EIF2AK3, STK26, ADRA2C, XRCC6, ACTG1, STIP1, GDPD5, ZNF708, ZNF138, SSX1,
CEP41, TERT, URGCP, PSEN2, SOX2, GMFB, APBA3, PIP4K2B, ABCC4, PPARG, RSRC2, DNM2, ST8SIA3, CENPE, DVL3, QSOX2, ZBTB35, PCBP3, HDAC6, GCLC, MECOM, H2AX, CD86, RAB11FIP4, MAGEA1,
ACTB, RNF13, CELA2A, GMEB1, KCNC1, EIF4EBP1, CXCR4, ITGB1, LTK, TP53INP2, CEP162, GNAZ, CLSTN1, NOL3, TGM2, GATD3, NTN1, CDCA7L, ELAVL3, MTDH, CDKN2D, BIRC2, SMC6, FOXO1, FGF1,
HTR1A, NAB2, STRAP, DEPP1, CUL9, CRYZ, BCR, SPARC, GALNT9, RNASE1, ID1, APLP1, NANOG, CCM2, DUSP5, EGR4, HNRNPF, NPFF, DYNLL1, PCDH11Y, IGFBP6, NEDD4, ADCYAP1R1, YY1, CRADD,
DRAP1, LRRC37B, PDCL2, MAP4K2, ANK2, CALR, PTGDS, CADM1, STMN4, CUL7, APAF1, ECHDC2, CUL1, NPPA, KLRK1, IGFBP3, CBL, CD276, IGFBP2, MTMR7, AATF, NBR1, TFE3, MCM10, CD80,
SHH, GAGE12I, CX3CL1, VAV1, DRD4, MNX1, LACTB2, KCNA2, DVL2, CALCB, EFNA2, FADD, OXCT2, GRK2, CTNNBIP1, TMEM100, ERG, VEGFC, IGSF11, NRTN, KLF4, DISP2, MGAM, INSM1, TPM3,
ABCG4, CASP4, P2RX7, TFRC, ECEL1, MCF2, NECTIN3, HLA-G, IL1B, LGALS1, CHRNA3, KRT20, NEFL, NEK2, RBP7, MN1, SKA3, CHD3, U2AF2, PHB1, FOXM1, PROS1, ATM, PPY, UBE2S,
DRD2, ICAM1, HSP90B1, ZNF148, ZNF132, IFT54, PLG, SLAMF6, PTPN12, SCG3, CD248, HOXD3, IGFBP5, NPDC1, FUT4, PLEKHG3, RGS5, CTNNB1, CREB3L1, AARSD1, DCLK1, PARK7, CYC1, KCNH6, WAC,
BRD4, ACY3, SEBOX, HMGN3, NKAIN2, ATG7, COX7C, B4GALNT3, INA, TRAPPC4, STEAP2, GDAP1L1, MT3, HNRNPR, NQO2, TIMP3, MAPRE3, PAX2, KIF3C, SNRNP200, RRM2, BTG2, FGR, DISP3, TRPV1,
DKK1, RTN1, HSPA13, APOE, HLA-E, KCNH2, RACK1, SLC8A3, ACP3, DSCC1, PIAS2, GABARAPL2, KLF9, PRAME, CDK7, GSTP1, ENPEP, HTT, CERK, EYA3, NQO1, CD19, TGM1, COL18A1, PPM1D,
FZD3, GPX7, E2F3, WNT11, ID3, CTSB, TMSB10, DDX6, DRG2, THRA, HSF4, RASGEF1B, ABLIM1, ERAS, LGALS3, GJA5, RAPGEF6, CRLF3, NT5E, CORO1B, CORT, ATF3, HDAC10, FAXDC2, IL6,
TAPBP, IL15, KCNQ3, LDB3, ADA, KIF13B, ANK1, GREM1, INPP5K, KMT2A, TTF1, HGS, PLPP1, ADAM17, GAS7, MAP3K13, ALG13, VIM, LRRC15, EAPP, EPOR, NKX2-2, EPAS1, SRSF1, CELF2,
HK1, POLN, RPL37A, CNGA2, DMAP1, EIF4B, PLCG1, MAPK1, TMTC1, NOP53, MCL1, HOXC8, MIPOL1, OPN5, BMP7, PCDH7, MIR93, STC2, MVP, CREB3L2, GJA1, ABCG2, PDC, SLC18A2, SCN8A,
KLK1, WNT3A, VSNL1, RAB3IP, RBMS3, SHC2, HOXD9, TNKS, USP24, FOXO3, ASB9, ANXA7, CTSL, GALP, NOA1, MTMR9, SRSF10, PANX1, CRMP1, WNT10B, ASXL3, GALNT13, KHSRP, PLEK, CD24,
FAM162A, DHCR24, TSPO, RPS25, DUT, DDX19B, TUBB4B, DOCK6, H4C3, H4C2, H4C1, H4C6, H4C5, H4C4, H4C12, H4C11, H4C9, H4C8, H4C15, GATA2, AGO2, H4C14, CENPV, CHST14, ZBTB17,
GREM2, H4C13, KLHL1, CYTL1, H4C16, FYN, TNFRSF9, BAIAP3, DPYS, CARS1, GRM8, OAZ1, ARPC5L, TMOD2, HSPB1, CDC25C, ARID4A, ZNF133, UCP3, CCNT1, EIF2AK2, PIK3CA, FOSB, UQCRH, NUTM1,
CASP7, SMC2, SQSTM1, CNTN3, VDAC1, RHOT2, RTN4, FOXA1, KEAP1, LMO4, SP3, PPP1R1A, GUK1, ATG5, NID1, EPHA2, ATP8A1, NCSTN, HOXD10, CYP46A1, BPTF, TRPM2, ACSS2, PDPN, GRK6,
DICER1, TARBP2, TWIST1, CHD4, MRPS22, STK3, GSR, S100P, PGLS, PGAM1, YBX1, DNA2, MGAT5B, CANT1, LMTK1, ARL15, CREBBP, PNMT, SEMA4F, CALB1, BIRC3, CNTN6, RUNX3, ZBTB38, MIF,
ARPC5, BIRC6, VEGFB, SLC31A1, KCNH3, B3GNT3, CLU, ENOX1, DSP, ILF3, CCN5, RARRES1, PRNT, CCN3, HAVCR1, XRCC5, MAP3K12, ANK3, S100A1, CCN4, TPD52, SPRED1, NOTO, CLEC2A, ATAD5,
EVI2A, KCNRG, EYA4, EVI2B, PBK, AP3B1, RALA, S100A9, MARS1, GALR1, KCNK12, MAPK8IP1, FABP7, GALR2, PRKG2, CTH, KDM4B, KRT7, MAP3K10, LST1, EFNA3, MSH4, GEMIN4, HMMR, ANKRD11,
MAP2K2, KRTAP1-1, KRTAP1-3, PAAF1, PRIMA1, RNPEP, DDX5, KRT5, SCYL1, DHX15, ADNP, RASA1, KDM6B, ARTN, NMT1, BUB1B, SCRT1, SIN3B, SSX4, SSX4B, MAF, FBXO42, TOP2A, LAPTM5, DAP,
ACOT7, PRLH, RGN, SPA17, BMP3, BACH1, SERPINB3, CD6, KITLG, CDC20, CYLD, PTK2B, PGM1, CELF1, GALR3, LYPD1, COPA, CXADR, CCN1, CXCR5, SKI, KRT3, F8, PIP, FES,
WASF3, ENO3, PTGER4, GDF6, TAGLN, PAX8, EPB41L2, ADM2, SYNJ2BP, HHAT, AJAP1, LAMTOR2, SOX9, SIRT2, TENM1, SLC12A5, GRIN2D, NLRC4, GPR18, NBPF10, NFE2L2, LGALS3BP, SDC2, NHERF4, UPB1,
FABP3, PAPSS1, GFI1, BDP1, GAGE1, ANTXR1, BIRC7, SNX27, ALCAM, PAFAH1B2, NDN, PGK1, RANBP9, CAPZA1, CALD1, RNASEH2A, PDXK, ZAR1, BNIP1, KIF13A, CNNM2, ELOA, GRIK4, MPRIP, DUSP14,
BDH2, NT5C1A, HCN2, TRDMT1, B4GALT2, NRDC, LYAR, NIN, RASSF7, CS, GJD2, APH1A, RAB6A, PRKN, BIRC8, LCMT1, TAOK1, PMEL, THRSP, KCNQ2, THBS1, DISP1, EIF6, ROS1, KRT14,
KRT8, FRS2, OSCAR, CDX2, HLA-DOB, DCK, DCTN1, ELP1, SI, ATF2, MIR214, ADGRV1, ITGB4, FGF8, ANO1, KLF5, KRT1, SULT2B1, COIL, MLF2, RECK, UTS2, CD82, NSUN5, S100A10,
CST7, FGFR1, MNT, CCNA1, MKI67, FBN2, BMPR1A, TOP3A, DROSHA, TNFRSF10B, FLT4, PRX, MIR210, GLI2, RBP3, HTRA1, PER3, MTAP, HCRT, TSPAN31, GLI3, CD58, CNP, OMG, MMP13,
CXCL13, PKN1, PDCD4, CHL1, FOXO4, WDFY2, SDHD, MAEA, DNAJB1, LATS1, DCD, SDHC, CTSA, DCXR, PDLIM7, CDH5, EDNRB, MGMT, SUZ12, NOP2, NEUROD1, PGRMC1, DAB2, USH2A, CKMT1A,
FSCN3, RFK, CKMT2, RBP2, SERPINA6, GALNT15, VBP1
